# STPG2-AS1

Organism: Homo sapiens
Source: Enrichr library lncHUB lncRNA Co-Expression
Set type: genes whose expression correlates most with the named gene across public RNA-seq samples
Resource: https://amp.pharm.mssm.edu/lnchub/

Genes (100):
AMY1A, AMY1B, AMY1C, ANO4, ARL15, ARSK, BPIFA2, C4orf50, CA6, CALML3, CAPS2, CCDC144A, CCDC171, CCL25, CCR9, CD1A, CD1B, CD1E, CETN3, CHIC1, CLEC1A, COX7A1, COX7C, CRADD, CST2,
CST4, CST5, CTSV, DBP, DEFB113, DEFB114, DGKI, EDA, ELOA2, ELOVL4, ELSPBP1, FAM43B, GRAP2, GUCY2F, HELQ, HTN1, HTN3, ING2, KCNA4, KCNIP3, KLHL3, LIN7A, LPO, MAGEB18, MAMSTR,
MAN2A1, MGARP, MOB1B, MSH4, MSTN, MTRFR, MUC7, NDUFA5, NDUFC1, NEURL2, NR0B1, OR14A16, OR1B1, OR1L8, OXCT1, PITHD1, PLCZ1, PLEKHD1, PPARGC1A, PPM1L, PRH1, PRH2, PRR27, PRYP3, PSMB11,
PTCRA, RHBDL1, RNF152, SH2D1A, SLC16A7, SLC41A3, SMIM10L2A, SMIM10L2B, SMR3A, SMR3B, SPMIP2, STATH, STPG2, SYT10, TADA2B, TBATA, TBC1D19, TCF7, TMEM221, TRMT9B, UBE2B, ZG16B, ZNF275, ZNF493, ZNF91
